# ZNF668

Organism: Homo sapiens
Source: Enrichr library BioPlex 2017
Set type: proteins that physically interact with the named protein or belong to its complex
Resource: http://bioplex.hms.harvard.edu/

Genes (13):
- DGCR8 (DGCR8 microprocessor complex subunit)
- GPATCH4 (G-patch domain containing 4 (gene/pseudogene))
- H1-1 (H1.1 linker histone, cluster member)
- H1-4 (H1.4 linker histone, cluster member)
- H1-6 (H1.6 linker histone, cluster member)
- NOL12 (nucleolar protein 12)
- PRR11 (proline rich 11)
- RPL14 (ribosomal protein L14)
- RPL30 (ribosomal protein L30)
- RPL7 (ribosomal protein L7)
- RRP8 (ribosomal RNA processing 8)
- WDR46 (WD repeat domain 46)
- ZNF512 (zinc finger protein 512)
